# ribonuclease P complex

Organism: Arabidopsis thaliana
Source: Gene Ontology annotations
Aspect: cellular component
Evidence codes: IBA biological aspect of ancestor; IEA electronic annotation

A ribonucleoprotein complex that catalyzes cleavage of the leader sequence of precursor tRNAs (pre-tRNAs), generating the mature 5' end of tRNAs.

Genes annotated directly (2):
- EMB1687 (ribonuclease P family protein / Rpp14 family protein): part of, IEA
- POP4 (ribonuclease P family protein): part of, IEA; IBA

Further genes annotated to more specific terms (2):
GAF1, POP1

Identifier: GO:0030677
Synonyms: RNase P complex
Parent terms: is a endoribonuclease complex; is a ribonucleoprotein complex
Child terms with annotated genes: multimeric ribonuclease P complex (3)
